Organism: Homo sapiens
Source: TISSUES (Jensen lab), knowledge channel; confidence from 1 to 5
Aspect: BrendaTissueOBO

Genes annotated directly (1):
- KCNAB1 (potassium voltage-gated channel subfamily A regulatory beta subunit 1): confidence 4, UniProtKB-RC

Term: left ventricle
The ventricles are the two lower chambers of the heart. The left ventricle is the chamber that receives blood from the left atrium and pumps it out under high pressure to the body via the aorta.
Identifier: BTO:0001629
Parent terms: part of heart ventricle
